Gaucher's disease type IIIC
Homo sapiens, Rat Genome Database disease ontology annotations

A Gaucher's disease type III characterized by additional presence of cardiovascular calcifications that has material basis in homozygosity for an asp409-to-his (D409H) mutation in the GBA1 gene on chromosome 1q22.

Identifier: DOID:0112250
Synonyms: cardiovascular Gaucher disease; Gaucher disease-ophthalmoplegia-cardiovascular calcification syndrome; Gaucher disease type 3C; Gaucher disease type IIIc; Gaucher-like disease; GD3C
Parent terms: is a Gaucher's disease type III
Evidence codes: EXP inferred from experiment; IAGP association of genotype and phenotype

Genes annotated directly (1):
- GBA1 (glucosylceramidase beta 1): EXP from CTD; IAGP from ClinVar PMID:10079102; IAGP from ClinVar PMID:10649495; 4 more | susceptibility, IAGP from OMIM
